microRNA set: Plekhg5
Species: Mus musculus
Database: miEAA, NPInter mature

microRNAs (2):
mmu-miR-10b-3p, mmu-miR-883b-3p
